cytoplasmic translation
Mus musculus, Gene Ontology annotations

The chemical reactions and pathways resulting in the formation of a protein in the cytoplasm. This is a ribosome-mediated process in which the information in messenger RNA (mRNA) is used to specify the sequence of amino acids in the protein.

Identifier: GO:0002181
Parent terms: is a translation
Child terms with annotated genes: cytoplasmic translational elongation (38); cytoplasmic translational initiation (40); cytoplasmic translational termination (1)
Aspect: biological process
Evidence codes: IBA biological aspect of ancestor; IDA direct assay; IEA electronic annotation; IMP mutant phenotype; ISO sequence orthology; ISS sequence or structural similarity; NAS non-traceable author statement

Genes annotated directly (84):
- Ckap5 (cytoskeleton associated protein 5): acts upstream of or within, IMP (occurs in hippocampal neuron; occurs in neuronal ribonucleoprotein granule) PMID:23936366
- Rps2 (ribosomal protein S2): involved in, NAS PMID:25901680
- Rps10 (ribosomal protein S10): involved in, NAS PMID:25901680
- Rps9 (ribosomal protein S9): involved in, NAS PMID:25901680; IEA; ISO
- Rps27a (ribosomal protein S27A): involved in, NAS PMID:25901680
- Rps25 (ribosomal protein S25): involved in, NAS PMID:25901680
- Rpl5 (ribosomal protein L5): involved in, NAS PMID:25901680; IDA PMID:36517592
- Rpl28 (ribosomal protein L28): involved in, NAS PMID:25901680; IDA PMID:36517592
- Rpl34 (ribosomal protein L34): involved in, NAS PMID:25901680; IDA PMID:36517592
- Sars1 (seryl-tRNA synthetase 1): involved in, ISS; IBA; IEA; ISO
- Rps24 (ribosomal protein S24): involved in, NAS PMID:25901680; IBA
- Rpl21 (ribosomal protein L21): involved in, NAS PMID:25901680; IDA PMID:36517592
- Rpl17 (ribosomal protein L17): involved in, NAS PMID:25901680; IDA PMID:36517592
- Rpl19 (ribosomal protein L19): involved in, NAS PMID:25901680; IDA PMID:36517592; IEA; ISO
- Rpl9 (ribosomal protein L9): involved in, NAS PMID:25901680; IDA PMID:36517592; IBA
- Rps12 (ribosomal protein S12): involved in, NAS PMID:25901680
- Rpl23a (ribosomal protein L23A): involved in, NAS PMID:25901680; IDA PMID:36517592
- Rpsa (ribosomal protein SA): involved in, NAS PMID:25901680; IBA
- Rpl14 (ribosomal protein L14): involved in, NAS PMID:25901680; IDA PMID:36517592
- Rpl32 (ribosomal protein L32): involved in, NAS PMID:25901680; IDA PMID:36517592; IEA; ISO
- Rpl35 (ribosomal protein L35): involved in, NAS PMID:25901680; IDA PMID:36517592
- Rps17 (ribosomal protein S17): involved in, NAS PMID:25901680
- Rps14 (ribosomal protein S14): involved in, NAS PMID:25901680; IEA; ISO
- Rpl10l (ribosomal protein L10-like): involved in, IDA PMID:36517592
- Rps19 (ribosomal protein S19): involved in, NAS PMID:25901680
- Rpl27 (ribosomal protein L27): involved in, NAS PMID:25901680; IDA PMID:36517592
- Uba52 (ubiquitin A-52 residue ribosomal protein fusion product 1): involved in, NAS PMID:25901680; IDA PMID:36517592; ISO
- Rpl7a (ribosomal protein L7A): involved in, NAS PMID:25901680; IDA PMID:36517592
- Rpl12 (ribosomal protein L12): involved in, NAS PMID:25901680; IDA PMID:36517592
- Rplp2 (ribosomal protein lateral stalk subunit P2): involved in, NAS PMID:25901680; IDA PMID:36517592
- Rpl31 (ribosomal protein L31): involved in, NAS PMID:25901680; IDA PMID:36517592; IBA; IEA; 1 more
- Rpl24 (ribosomal protein L24): involved in, NAS PMID:25901680; IDA PMID:36517592; ISS; IBA; 2 more
- Rpl38 (ribosomal protein L38): involved in, NAS PMID:25901680; IDA PMID:36517592; IBA; IEA; 1 more
- Rpl11 (ribosomal protein L11): involved in, NAS PMID:25901680; IDA PMID:36517592; IEA; ISO
- Rpl13a (ribosomal protein L13A): involved in, NAS PMID:25901680; IDA PMID:36517592
- Rps23 (ribosomal protein S23): involved in, NAS PMID:25901680; ISS; IEA; ISO
- Rps28 (ribosomal protein S28): involved in, NAS PMID:25901680; ISS; IEA; ISO
- Rpl36 (ribosomal protein L36): involved in, NAS PMID:25901680; IDA PMID:36517592; ISO
- Rps7 (ribosomal protein S7): involved in, NAS PMID:25901680
- Rps16 (ribosomal protein S16): involved in, NAS PMID:25901680
- Rpl6 (ribosomal protein L6): involved in, NAS PMID:25901680; IDA PMID:36517592; ISS; IBA; 2 more
- Rpl7 (ribosomal protein L7): involved in, NAS PMID:25901680; IDA PMID:36517592
- Rps8 (ribosomal protein S8): involved in, NAS PMID:25901680; IBA
- Rps3a1 (ribosomal protein S3A1): involved in, NAS PMID:25901680
- Rps5 (ribosomal protein S5): involved in, NAS PMID:25901680
- Gtpbp1 (GTP binding protein 1): involved in, IEA; ISO
- Rpl23 (ribosomal protein L23): involved in, NAS PMID:25901680; IDA PMID:36517592
- Rpl13 (ribosomal protein L13): involved in, NAS PMID:25901680; IDA PMID:36517592
- Rps18 (ribosomal protein S18): involved in, NAS PMID:25901680
- Rpl4 (ribosomal protein L4): involved in, NAS PMID:25901680; IDA PMID:36517592
- Rpl29 (ribosomal protein L29): involved in, NAS PMID:25901680; IDA PMID:36517592; IBA
- Rpl39 (ribosomal protein L39): involved in, NAS PMID:25901680; IMP PMID:34428590; IBA; IEA; 1 more
- Rpl37a (ribosomal protein L37a): involved in, NAS PMID:25901680; IDA PMID:36517592
- Rps11 (ribosomal protein S11): involved in, NAS PMID:25901680
- Ftsj1 (FtsJ RNA 2'-O-methyltransferase 1): involved in, ISS; IEA; ISO
- Rps26 (ribosomal protein S26): involved in, NAS PMID:25901680; ISS
- Rpl41 (ribosomal protein L41): involved in, NAS PMID:25901680; IDA PMID:36517592; ISO
- Rps3 (ribosomal protein S3): involved in, NAS PMID:25901680
- Rps15 (ribosomal protein S15): involved in, NAS PMID:25901680
- Rps15a (ribosomal protein S15A): involved in, NAS PMID:25901680
- Rps20 (ribosomal protein S20): involved in, NAS PMID:25901680
- Rpl3 (ribosomal protein L3): involved in, NAS PMID:25901680; IDA PMID:36517592
- Rps13 (ribosomal protein S13): involved in, NAS PMID:25901680
- Rpl30 (ribosomal protein L30): involved in, NAS PMID:25901680; IDA PMID:36517592; IEA; ISO
- Rpl15 (ribosomal protein L15): involved in, NAS PMID:25901680; IDA PMID:36517592; IBA
- Rpl36a (ribosomal protein L36A): involved in, NAS PMID:25901680; IDA PMID:36517592; IBA; ISO
- Fau (FAU ubiquitin like and ribosomal protein S30 fusion): involved in, NAS PMID:25901680
- Rps29 (ribosomal protein S29): involved in, NAS PMID:25901680; ISS; IBA; ISO
- Rps4x (ribosomal protein S4, X-linked): involved in, NAS PMID:25901680
- Rplp1 (ribosomal protein lateral stalk subunit P1): involved in, NAS PMID:25901680; IDA PMID:36517592; IBA
- Rpl26 (ribosomal protein L26): involved in, NAS PMID:25901680; IDA PMID:36517592; IBA
- Rpl37 (ribosomal protein L37): involved in, NAS PMID:25901680; IDA PMID:36517592
- Rplp0 (ribosomal protein lateral stalk subunit P0): involved in, NAS PMID:25901680; IDA PMID:36517592; IBA
- Rps6 (ribosomal protein S6): involved in, NAS PMID:25901680; ISS; ISO
- Rpl10 (ribosomal protein L10): involved in, NAS PMID:25901680; ISS; ISO
- Rpl35a (ribosomal protein L35A): involved in, NAS PMID:25901680; IDA PMID:36517592; IBA
- Rpl27a (ribosomal protein L27A): involved in, NAS PMID:25901680; IDA PMID:36517592
- Rpl8 (ribosomal protein L8): involved in, NAS PMID:25901680; IDA PMID:36517592; IBA; IEA; 1 more
- Rpl3l (ribosomal protein L3-like): involved in, NAS PMID:25901680
- Rpl10a (ribosomal protein L10A): involved in, NAS PMID:25901680; IDA PMID:36517592; ISO
- Rpl18a (ribosomal protein L18A): involved in, NAS PMID:25901680; IDA PMID:36517592; IBA; IEA; 1 more
- Rps21 (ribosomal protein S21): involved in, NAS PMID:25901680; ISS; IBA; IEA; 1 more
- Rpl39l (ribosomal protein L39-like): involved in, IMP PMID:34428590; IDA PMID:36517592; IBA; IEA
- Rpl18 (ribosomal protein L18): involved in, NAS PMID:25901680; IDA PMID:36517592; ISS; IBA; 2 more

Genes annotated directly: acts upstream of or within, ISO (33):
- Rraga (Ras-related GTP binding A)
- Lamtor1 (late endosomal/lysosomal adaptor, MAPK and MTOR activator 1)
- Rnf152 (ring finger protein 152)
- Nprl2 (NPR2 like, GATOR1 complex subunit)
- Akt1 (Akt serine/threonine kinase 1)
- Parp16 (poly (ADP-ribose) polymerase family, member 16)
- Plxnb2 (plexin B2)
- Ogt (O-linked N-acetylglucosamine (GlcNAc) transferase (UDP-N-acetylglucosamine:polypeptide-N-acetylglucosaminyl transferase))
- Ang (angiogenin, ribonuclease, RNase A family, 5)
- Ang4 (angiogenin, ribonuclease A family, member 4)
- Wdr24 (WD repeat domain 24)
- Mtor (mechanistic target of rapamycin kinase)
- Tbk1 (TANK-binding kinase 1)
- Ang3 (angiogenin, ribonuclease A family, member 3)
- Ywhag (tyrosine 3-monooxygenase/tryptophan 5-monooxygenase activation protein, gamma polypeptide)
- Samtor (S-adenosylmethionine sensor upstream of mTORC1)
- Prkaa1 (protein kinase, AMP-activated, alpha 1 catalytic subunit)
- Usp4 (ubiquitin specific peptidase 4)
- Atxn3 (ataxin 3)
- Gpr155 (G protein-coupled receptor 155)
- Rragc (Ras-related GTP binding C)
- Smyd5 (SET and MYND domain containing 5)
- Depdc5 (DEP domain containing 5)
- Rnh1 (ribonuclease/angiogenin inhibitor 1)
- Rptor (regulatory associated protein of MTOR, complex 1)
- Rheb (Ras homolog enriched in brain)
- Nmnat2 (nicotinamide nucleotide adenylyltransferase 2)
- Ang2 (angiogenin, ribonuclease A family, member 2)
- Akt1s1 (AKT1 substrate 1)
- Rps6kb1 (ribosomal protein S6 kinase B1)
- Prkaa2 (protein kinase, AMP-activated, alpha 2 catalytic subunit)
- Rps6kb2 (ribosomal protein S6 kinase B2)
- Tsc2 (TSC complex subunit 2)

Genes annotated directly: involved in, IBA (8):
Zc3h15 Rpl27rt Rpl22l1 Drg1 Gm6525 Rplp1rt Rpl22 Drg2

Complexes and other annotated entities (4):
- 40S cytosolic small ribosomal subunit: involved in, NAS PMID:25901680
- 60S cytosolic large ribosomal subunit: involved in, NAS PMID:25901680
- 60S cytosolic large ribosomal subunit, striated muscle variant: involved in, NAS PMID:25901680
- 60S cytosolic large ribosomal subunit, testis-specific variant: involved in, IDA PMID:36517592

Further genes annotated to more specific terms (78):
Tcf25, Eif2s2, Trip4, Skic8, Gigyf2, Eif4a1, Ptrh1, Gsk3b, Ltn1, Elac1, Fbxo4, Mtrfr, Eif2b4, Eif2b5, Eif4e2, Ascc3, Rnf25, Skic3, Gtpbp2, Eif2b1, Usp10, Eif2b2, Hbs1l, Mcts2, Usp21,
Ncbp1, Eif3k, Eif3i, Rchy1, Cdk5rap3, Pelo, Klhdc10, Eif3h, Eif4ebp1, Eif2s3x, Nemf, Ankzf1, Ufsp2, Slbp, Etf1, Eif2b3, Mtif2, Eif2s3y, Rack1, Eif3j1, Fxr1, Eif3j2, Eif3l, Trnt1, Otud3,
Abce1, Eif2d, Eif3a, Eif3e, Ascc2, Eif3g, Eif3b, Mcts1, Mtres1, Eif3c, Mif4gd, Dhx29, Zfp598, Eif5, Eif3m, Eif4a2, Denr, Ufl1, Eif3f, Rbm4, Rnf14, Skic2, Mrpl58, Gcn1, Eif3d,
Saysd1, Ncbp2, Ddrgk1
